# muscle cell of abdominal 4 dorsal acute muscle 3

Organism: Drosophila melanogaster
Source: FlyBase phenotype annotations (phenotypic class, or the anatomical structure affected)

Any muscle cell (FBbt:00005074) that is part of some abdominal 4 dorsal acute muscle 3 (FBbt:00058590).

Genes whose perturbation gives this phenotype (6):
- ab (abrupt): ab<clu2> PMID:7498790; ab<clu-1> PMID:7498790; ab<G5> PMID:7498790; 2 more
- rho (rhomboid): rho<5> PMID:2110920
- kn (knot): kn<hs.PS> PMID:10068642; kn<col-2> PMID:10068642; kn<col-1> PMID:10068642; 1 more
- insc (inscuteable): insc<P49> PMID:10068642
- numb (numb): numb<1> PMID:10068642
- spdo (sanpodo): spdo<K433> PMID:10068642

Identifier: FBbt:00000777
Synonyms: A4 DA3 cell
Parent terms: is a muscle cell of A1-7 dorsal acute muscle 3; is a abdominal 4 dorsal acute muscle cell; part of abdominal 4 dorsal acute muscle 3
